regulation of neuron migration
Danio rerio, Gene Ontology annotations

Any process that modulates the frequency, rate or extent of neuron migration.

Identifier: GO:2001222
Synonyms: regulation of neuron chemotaxis; regulation of neuronal migration
Parent terms: is a regulation of cell migration
Regulates: regulates neuron migration
Child terms with annotated genes: regulation of motor neuron migration (2); negative regulation of neuron migration (2); positive regulation of neuron migration (3)
Aspect: biological process
Evidence codes: IBA biological aspect of ancestor; IEA electronic annotation

Genes annotated directly (3):
- kif26ab (kinesin family member 26Ab): involved in, IBA
- nsmfa (NMDA receptor synaptonuclear signaling and neuronal migration factor a): involved in, IEA
- nsmfb (NMDA receptor synaptonuclear signaling and neuronal migration factor b): involved in, IEA

Further genes annotated to more specific terms (6):
dpysl2b, gata3, mdga2a, nexmifa, shtn1, srgap2
